Organism: Homo sapiens
Source: Harmonizome dataset ENCODE Transcription Factor Binding Site Profiles (part 2 of 3)
Set type: transcription factor binding site profile
Association: gene-transcription factor binding site profile associations by binding of transcription factor near transcription start site of gene in cell line
Measurement: transcription factor DNA-binding by ChIP-seq

Genes, continued:
LMBRD1, MYO1D, PIGH, MYL9, ATP2C2, CATSPERD, DHTKD1, GID4, STX3, KCNT1, LOC100507577, IPO7, BBOX1, HAO2, RCCD1, MIR23A, DYRK2, SEMA5B, PCOLCE, CALCB, ADCY1, CHST12, ANKRD36B, H3C11, STAG3L4,
SLC7A2, DDHD2, RERG, MAN2A2, MIR3940, GSTA1, PTPRD, PTHLH, SEPTIN6, CDADC1, LOC441242, ABCA3, NDFIP1, GALNT10, POC1B-GALNT4, CCL1, CBFB, MYNN, U2AF1L4, KCTD18, UPF1, SHC4, NXPH3, ZNF684, SEMA3C,
ADAMTS12, ZFAND6, CFAP210, FRMD4B, ZBTB34, CXXC5, AKAP8L, ROMO1, PEX7, MIR1260B, TMPRSS13, MVP, BTN2A3P, ISY1-RAB43, TMCC3, DSCAM-AS1, TOMM40L, MIR4801, SNORD8, ZNF639, NUDCD2, LIN7A, AMPH, DTD1, DNM2,
NOB1, TLR6, DYNC2I1, HINT3, PGLYRP4, EGR2, BRAF, MST1P2, UBR7, COX19, SOCS1, USH1G, HOXA13, APBA1, CCN2, RHOJ, TTC7B, FLRT3, SLC60A2, PKP4, UBE2O, SYAP1, TUBA1B, MRPL20, MTOR,
FSD1L, OSCP1, STK17B, NECAP2, NAGA, MYG1, MAPK1IP1L, CNTNAP1, PCDHGB7, PRXL2A, ACOT4, SREK1IP1, UBTD2, ABCA1, TSEN54, MELTF, GADD45G, SNRPB2, ITGA3, SAMD4A, GSTT1, MIR1180, WASHC5, BPNT1, H4C5,
RBM22, ZNF217, YLPM1, SLC35E4, CARMIL1, AGAP2, ULK2, SLC7A6, CARNMT1, CASKIN2, GFI1B, FBXO47, C3orf80, COXFA4L3, XRCC5, PRKAB2, RND1, DHODH, LRWD1, FBXL18, NPHP3, EPHA10, ZFYVE9, INTS1, THOC2,
MORN5, GRB2, CCR10, CMTM8, CADPS2, SRBD1, PRSS56, SATL1, USP27X, FRS3, MORN3, SLC1A4, GDPD5, LAPTM4B, PAX9, SLFN5, KIFBP, CENPO, FIBP, CCDC66, PTGR1, RRH, NOL7, KCNT2, BDP1,
WBP4, ASAP1-IT1, PXN, MEIOC, CNNM3, MCRS1, TNFRSF25, NUP205, ZNF174, NEURL2, SKIL, TRIM5, PCSK1, CCDC127, SFR1, NAPB, MRPL1, C11orf24, FTCDNL1, LOC644838, SNORD139, CGB7, MYH14, NOL4L, TIMCC,
PSMG2, TMT1B, MED4, CCDC39, RASEF, MIR4521, POGLUT1, LENG9, LRRC3, GAN, LCN2, CCDC175, MIR99AHG, XKR9, PINK1, IQCE, DRC2, ISCU, EGR1, DEF6, LRCH1, PALM3, MIR148B, LINC01599, SRPX,
ZNF746, SORCS1, FIMP1, ZXDC, MINAR1, DPAGT1, BEND3, RNU5E-1, ACKR3, TAF10, ARL4A, SYMPK, MUCL1, MIR197, CRIP1, NOL9, SERPINB1, ACTR1B, BHLHA9, PIK3CA, IRS1, SNORD36C, USP53, PLEKHA8P1, VPS26A,
VAV3, COL20A1, FZD7, RFESD, SALL4, GLI3, HDAC5, AHCYL1, SLC66A1LP, MIR92B, CERCAM, MB21D2, MIR203A, NEO1, LNX1, CMIP, TRAPPC12, KCTD6, GALNS, CCDC184, ADSS2, SLC25A5-AS1, NME2, ARHGAP30, STN1,
LURAP1L, LYRM9, TLE3, SLC34A1, FAM50B, SLC25A23, DUSP1, RPS6KB1, MAD2L2, ELP6, NOTCH2, DUSP4, CINP, PATZ1, TBX10, MIR1181, PCDHGA2, PFDN4, HEATR3, C3orf49, MICAL2, ZNF148, GRAMD1C, CPNE2, ZSCAN29,
DSN1, EIF1B, PHLDA1, NIPSNAP3B, ZC3H10, SDHA, EI24, GREB1L, SNRNP27, CFP, SNORD4A, ACVR1C, TNNT2, PPA2, AGO1, CST5, CUTC, NUP43, EIF2S3, CLGN, LOC653486, NUDT1, DLK2, TIPE2, RHOC,
HSPA2, CDRT7, WDR19, SEPTIN2, LAMTOR2, DHX34, LRRC34, ZC3H12D, SLC25A19, TMC4, SLC37A4, CIP2A, HSF2, YAF2, GASK1B, CHAC2, ACTR3C, MIR153-1, CCDC42, BCAR3, C1QL3, MIR3197, SCAMP1, NCBP3, TMEM127,
PARM1, SERINC3, PPM1F, PECR, KIRREL1, SLC12A9, GPRC5B, EMB, C1QB, SNORD32A, NCKAP5, SPART-AS1, JKAMP, MTDH, CIB1, PRLHR, C10orf120, NQO2, TRANK1, POP7, LINC00226, TRIB2, JUN, DLX6-AS1, LINC03103,
CES3, PLCD3, MIR3618, ASAP2, FJX1, TBCB, FDX1, PRMT5, MIR518C, CSH2, JRK, SH3GLB2, EIF2B4, EPHA6, PPM1D, CA11, THEM6, TSPAN2, CNOT10, OR2L13, SDC2, SPACDR, RGPD5, FPGS, ZSCAN2,
HSD17B10, MIR184, LTBP4, CRYM, SFMBT1, AP4E1, PISD, PDLIM7, GABPA, SH2D4B, CST9, CIB3, DBNDD1, FERMT3, CEACAM3, MIR449C, HYAL2, IST1, STAG1, TCAF1, ZNF142, LOC90784, CHRNA5, PPP1R3C, LRRC71,
STAB2, MIR564, LOC100505658, SETD2, CAMKK2, CLSTN2, TRAPPC10, GPCPD1, SLC7A7, DPH7, RUNX1T1, RUFY1, PCDHB8, TCTN3, HSD17B4, DEAF1, EXOC7, S100A16, ANKRD9, LOC285847, SELENOS, CPNE8, MYEOV, SLC2A11, ABR,
VEZT, LHFPL6, ZNF675, BMPER, GPR149, RALGAPB, RNF122, MIR3614, LINC00160, TAS2R3, FAM199X, GGPS1, RET, WDR12, DNPH1, CREB3L2, KMO, STAMBP, STK3, BICD2, ATG101, TMBIM1, NRGN, ZKSCAN2, RPL32P3,
CCZ1, EIF2S1, RIN1, PCDHB11, ZNF394, FXR2, GFUS, EPB41L4A, KPNA4, NCR2, CPNE3, MGAT2, EXT2, MIR130A, TMEM201, SGPL1, RAI1, FAM219B, MYCBP2, DAGLA, POLQ, MYOZ2, CORO2B, LRRC4C, NME1,
ZNF112, SLC35B2, CFL1P1, TNFRSF21, LRATD1, UMODL1, ACER2, SPSB2, HCN2, RP9P, NSUN2, GDNF, ATP6V0A4, FITM2, SEC61A2, CAGE1, TPRA1, SNAPC4, ADRA2B, KIFAP3, CDC20, KCNB1, PIP4P2, EPAS1, RAB12,
ANKRD18DP, SLIRP-OT1, FRK, SPATA24, POLR3H, ADCY4, MTREX, STK10, POLR1A, LOC113230, FAM177A1, PCDHB13, SNHG11, METTL3, UFD1, SAMD4B, F13B, RWDD3, VDR, AFTPH, NHLRC1, TMEM185B, PCDHGA7, HTR7, BCL2L14,
PTPN6, ATP6V1G1, KEL, TMEM184A, MB, MAGI3, ITFG2, HECTD1, STIM1, CC2D1B, ZNF777, ADAMTS19, PRSS8, DAPK3, VPS50, DEMA1, USP21, DDX5, CFAP251, GABPB2, BANF2, IL15RA, C1GALT1, EXOSC2, QDPR,
MYCNOS, SNX19, FDXACB1, IRGQ, DAGLB, TJAP1, CDK14, ARID4B, MIR586, STUM, WHRN, MIR330, ARMCX5-GPRASP2, CLDN2, HNRNPLL, ASPHD1, TMEM102, MBD3, TEKT4, PXYLP1, CRYZ, CISD1, HTRA4, LRP1, BDH2,
MYH16, FHOD1, SETD1A, SLC25A1, CARINH, TEX55, CEBPB, COX6A1, SH3RF1, MIR1243, R3HCC1, MRPL46, PHC1, NT5DC1, MIR567, PIPOX, SEC13, APOBEC3B, AMIGO3, MC5R, MAGEA8, LENEP, TCN1, MIR7-2, IPMK,
SLIRP, FBXL9P, EPHB6, CFAP68, PDCD2, RPL39L, CHRAC1, TOMM22, RAB1A, PPRC1, FAM76B, EIF1, VPS13C, DNAJC24, MGC16275, RBBP8NL, SNX17, CCDC150, FAXC, SLC2A13, MESP1, ARHGDIA, GGA1, AQP11, TMEM266,
APPBP2, ADPRS, NPHP3-ACAD11, UBE2G1, SUGCT, TRAPPC1, LOC100130950, SYNPO2, ZNF702P, MIR589, SUN1, LINGO1, TYW2, SMIM5, EGFEM1P, PPP1R26, IL18, RAD51D, EYA1, MAX, MMAA, LAP3, CFAP52, PSORS1C2, POM121L2,
TYRO3, ATP1B3, STAM2, DIPK1A, RPL36A, KCTD8, PCTP, SPATA20, CXCR1, EPS8, PROM2, KHNYN, SSU72, NBPF7P, MINDY1, MACC1, TDRD3, C17orf75, BTBD7, ZNF785, LOC284294, COA8, VNN1, ARF5, EP400,
IL20, RPL23AP82, COG8, ACRV1, ZMYM3, IKZF2, TRAPPC5, CUTA, FLJ33534, SDK2, TIPARP, CFAP157, MTERF2, FLJ36777, PELO, TNFRSF12A, CFAP299, ESD, FRS2, UBQLN2, NTRK2, IMMT, SEC22A, VSX1, SETD1B,
B3GALNT2, NABP2, DPP3, CYB5A, RRP9, SNORD111B, TRIP4, SLC22A15, FBXO43, CDC42EP4, FBXO34, RASGEF1A, PCDHGB2, SH3BP5L, NPAT, CORO7-PAM16, SSH2, PANK2, THUMPD1, SNAR-I, CPT2, TPBG, RAD54L, PRPF38A, NKD1,
ITGB2, LINC01011, CRIPT, NCAPG2, RAN, SNHG12, PCDHGB1, GINS4, MRPL54, ZFYVE16, DMRT2, PPP1R3E, MICAL1, OTUD7B, GDF9, NUDT19, BECN1, SLC25A22, AGTPBP1, RNASE7, FXYD5, UBC, ZNF646, ZDHHC8BP, MAFB,
HMGCR, MIEN1, HPSE, HSD3B7, TCERG1, MRPL17, ZFTA, MIR100HG, TSSC4, RPSA, ALDOC, SNORD36A, STK25, FNDC5, TDRD5, SH2D4A, DEPDC1B, CITED2, CARF, C2orf66, ALPL, P4HTM, SGO2, STX10, MIR3155A,
CDH22, SPO11, LMO1, PLCB3, ZFP64, ZNF92, DFFB, KLHDC10, CCDC88C, SH3GL3, PRKAA1, PTCD2, B4GALT6, RALGDS, TP53BP1, GOLPH3L, BAAT, MARK2, FLNB, LDHB, CNEP1R1, CXCR4, METTL5, ZNF442, UBAC2-AS1,
TRAPPC13, ZNF14, GRIK2, NPPC, RPS29, ZNF221, TBC1D10B, RHCG, SERPIND1, RBBP6, TBC1D4, NBPF10, TMEM232, FHIP2A, TSEN2, MCF2L-AS1, CRYBA2, IRF9, FAM241A, IPO8, PLS3, PHKA2, SLC39A14, RPRD2, NPTX1,
LOC284080, PPM1J, APOL2, ACAD11, SEBOX, STAT6, GDPD1, PNPO, LOC100130417, ADRA2C, HNRNPL, TMEM43, BIN1, ARPC1A, HIKESHI, ABHD15, SRSF4, MTNR1A, TMEM105, EVI5L, SAE1, VAMP4, HSPA4L, TMEM218, RRP1,
SRPK2, EEF2, SRGAP3, MAP3K20, ACYP2, NLE1, ST3GAL5, INTS8, TMED8, ZNF319, FAM43A, MPV17, ZFP3, PHOSPHO2-KLHL23, LIPT2, TYW3, LOC646938, APAF1, SLC29A3, JMJD8, TBX21, IRF3, MOB3B, PEAR1, C12orf42,
RPRML, ALDH3A2, COMMD8, PEDS1-UBE2V1, EPCAM, LOC727710, ZMYND10, CLCN2, SQOR, SLIT3, MYBPC3, MATCAP1, GATA6, CCDC85B, APBB2, LOC100190940, LINC00323, TMEM65, ATF1, MAIP1, CHLSN, KLHL9, ARFIP1, GAREM2, CCDC80,
ANAPC2, TPGS2, SNX18, RNF224, TLCD4-RWDD3, SH2D5, ELOVL1, DEFB110, CCDC69, IRX6, RPS20, PTPRF, SCRIB, RPL23A, TARS3, USP47, POC1B, CD80, POLR2J, DECR1, KMT5C, LHX2, AKR1C2, SLC25A21, P4HA1,
TDP2, AP1S3, RAB3A, LRRC46, USP15, POGK, TAF13, NBR2, LIG3, RPL27, ZNF280C, SDF2L1, MLLT11, MEPE, CDH23, DAAM1, DDX20, MCTP1, TMEM184C, NADK, EPB41L5, IPO9, HAUS6, RAB1B, XPO5,
AURKAIP1, ZBED6, AQP7, KRT20, NSG1, ELOA2, UBXN2B, ATP6V0CP3, ADAMTSL4, CADM2, IFNG, IKBKB, THAP11, SKIC8, NIF3L1, MAP3K12, CAMK2D, H4C4, LOC285626, S100A1, NELFA, MECOM, NIFK, ZNF354B, YPEL5,
AP2A2, PRELID3B, HOXC5, PTPN14, TENM4, CD163, LINC00421, ASTN2, NCOA7, IL1RAP, LGI2, ZNF385D, SMC4, MIR20A, OCRL, CALHM5, HNRNPH2, MAGIX, HOXB2, LUC7L2, LOC727896, PEG10, LSM14B, MIR203B, BCL2L10,
PPME1, HOTTIP, PIR, AMDHD1, MRPS5, MMACHC, PI4K2B, ATXN3, MUS81, PCDHGA9, PEBP4, CLUL1, DAB1, RPS3, ADAMTS16, ATG2A, CECR3, MIR4664, TULP2, KRTCAP3, XTBD1, CCDC63, DDX55, LOC728743, SKIC3,
MIR4754, TNFAIP8, HES4, FIS1, MIR3200, HDAC7, SMTNL2, ADAM9, ULK3, NCR3LG1, KCNK5, RTL1, RIF1, TRPC4AP, PGLYRP1, CFAP418, LOC145783, IGBP1, FBXL19-AS1, PRSS22, OR4K2, SPTLC3, FBXO7, BEX5, GATM,
ANKRD39, DIAPH1, PBLD, UNC5C, PYCARD, SLC35C1, SOX12, SERPINE1, GFM1, MYBL1, SNRNP25, HINT2, CCDC43, MIR4740, ACTL6A, SCAF11, SLC16A9, RNFT1, FAM167B, UIMC1, LOC63930, VEGFA, PCNX1, CEP57, MRPL58,
SLC33A2, GTF2H2C, SYCE3, IPO4, FRMD5, EML5, CATSPERZ, HADH, RGMB, ABL1, LOC284009, MXI1, COX20, MIR432, XXYLT1, GALNT14, GRPR, THAP8, POLR3K, PARVA, NBR1, WARS2, ZFC3H1, CNTROB, ENOPH1,
ITM2B, ARFRP1, DDOST, KIF20B, ELL3, SUFU, LINC02913, MASTL, SNX13, BTBD18, MSL3, SLC19A1, KPNA3, ALG13, IRX4, SHMT2, ELF3, TMEM213, PSG2, ZNF821, ABCD1, HECW2, PGLYRP2, CLPB, CCDC71L,
GRK2, B4GALT4, ADAMTS9-AS2, C1S, OLFML3, HTR1E, TSPAN12, CRTC2, SLC25A42, GPR160, RORC, SNX3, XYLB, CCL20, LOC100630923, DVL1, SPATS2L, AXDND1, SERF2, CDK5RAP3, MRPL16, MKS1, TEX35, RFXAP, ARIH1,
DHX8, LPCAT4, MAP3K4, TEX14, BCL2L2, DGKA, DDX6, LAMTOR1, DHX29, BICRAL, TEX264, NDE1, NUDT22, HSD17B11, NTN4, MARVELD1, TNFAIP2, AASS, PRND, FAHD2A, RGS20, TK1, ZXDB, AP1B1P1, TIMM22,
YME1L1, SYT12, GLIPR1L1, NDUFA13, SNORD126, FYTTD1, ADGRB2, TBX1, SCGB1D2, RGS2, USO1, TNS2, CPNE4, TOP2A, DYNC1LI2, GPR137B, SYK, MAP6D1, ZNF33A, YBX1, MAP4K5, CLOCK, QPCTL, UTP14C, PSG11,
SPRY4, KIF26A, AARD, MBTD1, BATF2, ZNF274, RIOK1, TWF2, KRABD3, API5, POLR3G, ZNF804B, ARL2, ARHGAP12, KCTD11, U2AF1, FOXA3, OARD1, LOC440700, CHD2, BACE1, CA14, ATOH8, PSMB4, MTMR6,
LOC100128531, SIX1, ABCE1, ADAMTS17, ODAD4, MORF4L1, FGFR1, MATN1, NPAS2, PTGFRN, ZC3H13, FMO4, PDGFC, GALNT16, RADIL, TMX4, TADA1, IFNAR2, PCDHGA11, WASL, SLC16A14, HNRNPUL1, ITGA10, CYB5R1, SPTLC2,
KRTCAP2, CFAP90, TEX26, MIR3121, MIR2116, NXNL2, NFATC4, CLTC, EFNB2, NOL4, HPX, GNA14, CCNL2, UBE2H, CRLF3, ALDH9A1, FBXO6, GPR55, LYPD6, KRTAP5-5, CDKL4, PRICKLE2, PRR5, ORAI1, MIR101-2,
BLM, RPS21, C1QL1, GSS, FAM8A1, KLHL18, MS4A6E, DCXR, RELCH, PCBP3, C18orf54, LOC284648, KLRC4, PCDHAC1, SNAR-F, MIR425, ALDH3B1, TINF2, CREB3L4, ARMC5, AZIN1, MIR4439, ETV6, RPP40, MIR601,
RPS4X, RNF215, COPS5, FMNL3, PHKA1, PCDHB16, PRICKLE4, MIR4784, SYS1-DBNDD2, GOT2, MANEAL, PDS5B, KLC2, CDK20, LOC155060, PAFAH1B2, CORO1C, RBM3, SLC35B1, SLC25A45, LGR6, PCSK1N, GIMAP1, LOC440117, AP1G2,
VIPAS39, CALR, EIF2D, ROR2, CMPK2, RND2, SLC25A51, HPD, HDLBP, VPS41, BASP1-AS1, LOC729911, WDR38, MARCKS, TGIF2-RAB5IF, CETN4P, ZYX, PTCD3, CDC50CP, GPR107, ACTL9, SH3BGRL3, SPG11, ARHGAP10, GLCE,
ANGEL1, ATP6V1G2, RPS15, MIR3167, NLGN3, RPL39, CT45A1, PLXDC2, OPA1, POLI, PSG9, KIF1B, PREB, MIR4658, VBP1, AIP, UBQLN4, PSMD3, FAM193B, TMEM109, HOMER3, MIR323B, TM2D2, BTBD17, SNORA71E,
TP53INP2, INSR, MIR93, RSBN1, RSAD1, LOC100499194, NDUFB6, NKIRAS1, PCDHGA12, NPC1L1, FAAP100, EPHB4, CYP51A1, GHRLOS, MIR1293, ACER3, NKX2-1, NALF2, MIF, RUSC1-AS1, SNORA78, MMP16, POLM, MIX23, LCE3A,
RPIA, DTWD1, SNAR-G2, MAGI1, OXTR, ATP2B4, LOC100507501, CCNA2, FRAT2, PPP1R16B, MYORG, MRPS30, LINC02716, FCHO2, ELMOD2, ABTB3, GPR173, LOC150935, MIR3661, TGFBI, MIR3155B, MIR134, ZNF585A, TRPV2, SLCO4C1,
CCZ1B, TBC1D2, AVPI1, PHOSPHO2, FEN1, SLC31A2, MOB1B, URGCP, RRS1, KCNH6, TEX261, EXOSC6, GTPBP10, STBD1, PPDPF, NCALD, RGMA, HPGDS, IMP3, MIR4262, CNPPD1, CEP126, ABI1, KRI1, SH3KBP1,
KCNA7, POLD2, LOC100268168, LONP1, TDG, CCNL1, SNX5, DEFB121, CGN, MS4A8, NUAK2, PDGFRA, PSG3, SCN5A, EPPIN, TGFB3, ZNF212, SEZ6L2, CEP85, SCN2A, F5, MTF2, EXPH5, EFCAB11, NIPBL,
ARSA, FSCN1, PARP14, ESS2, TSPOAP1, SCAND1, RRAGB, TAF3, MALL, ZNF438, CELF1, THRB, SCUBE2, ZSCAN21, LAMC2, DMTN, ZNRF1, IL27RA, LOC148709, MICAL3, SNORA52, DARS2, MRPL42, SEMA6A, ALAD,
TMEM51, SNORD33, DUSP13B, FBXO33, TRPM7, MIR4767, MIR9-2HG, PRUNE1, COXFA4L2, GGCX, HEATR6, NCF4, ZNF564, STK11, LPIN3, TCAIM, MCM10, MIR4712, CHCHD6, LINC03033, HAPLN2, RIC8A, SSR3, TXNDC15, SAMD10,
NFYA, GUSBP5, SMG7-AS1, PDK2, SIKE1, HCG4, PWWP2A, WDR44, FAM167A, ZCCHC4, TRIM23, LOC100505549, PSMC3IP, FBXO42, EIF2S2, CAMSAP3, SLC20A1, CYP20A1, MPC1, ZFX, GPRC5A, KCTD15, SAT1, ENC1, MBD5,
MIR4323, PCDHA12, COX7A2L, FBXW5, EDN1, TASOR2, LRATD2, LHFPL2, CNTNAP5, DEK, BARX2, GPR68, PLEKHA6, SNORD60, GGNBP1, ZNF354A, CDC42EP2, DAB2, ZGPAT, LPA, SNORA17A, ZSCAN25, FOXO1, MYBPH, GALNT4,
TMEM64, CASP9, LOC100287036, NPDC1, CTXN1, ASF1A, KPTN, NMNAT1, ZSWIM6, MTIF2, CUL5, PCNP, ATP5F1E, AADAT, FOXD3, SLC22A11, LSR, CIB2, SVIL, CHPF, ZNF580, PKD1L1-AS1, EPHA1, ZFYVE21, ANKRD36,
MRPL41, HEYL, MEGF10, DENND4B, RASL11A, LRRN3, MTCH2, PCCB, SART3, TUBD1, PKHD1, ABHD18, FEM1A, TENT5A, RB1CC1, GBA1LP, RGS9, MIR4500HG, GALNT12, ZW10, SMNDC1, MIR4645, DHX35, BMP1, TOPBP1,
MIR30E, NDST3, RPL32, MECR, MRPL34, ISCA2, ABHD17C, VCF2, MCF2L, OSGEPL1, HACD1, MGAT5B, LRRC3C, GATB, ASTL, SNAI3, SNORD1C, ZCCHC9, SPATA6L, DEFB123, SNX1, RAB34, MIR4683, PRPSAP1, CCDC144A,
MUC1, TAF1C, NT5C3A, SFXN1, CGRRF1, ZNF823, LOC100506746, BCDIN3D, ZRANB2, LDHC, SLC12A5, OSGIN1, ENTPD6, APOA5, LENG1, LY6E, GNAS, NT5C, DPH1, HMGA1, PLEKHA8, INO80D, RPS2, PTPRN2, CASTOR1,
VPS25, ABHD14B, TBC1D1, LOC646903, MFSD8, LRRC61, SRF, CA2, MIR26A1, SPINK7, DKK1, TMEM242, CDC42SE1, WDR89, SHTN1, GSTM3, GDF15, SBF1, FCGBP, FSIP2, BPI, CCDC97, TUBGCP4, MERTK, C1orf220,
PITPNC1, BIRC7, KDF1, MIR614, GIMAP1-GIMAP5, SERPINA7, PITPNM1, STXBP3, SLC4A8, BRF2, NEU1, L3HYPDH, ATP5MJ, PKN3, AGBL1, ORC1, MIR1908, CENPL, GRM8, POU6F1, INTS14, ABCC5, ARSK, TSPAN17, F2R,
CRYBB2P1, DDX23, NLRP8, LINC01465, UBAC2, NSMCE2, SFRP4, NHEJ1, CXorf66, ANKRD6, SNAPC5, VPS33A, ACAN, SNORD83A, PAGE4, PAIP2, H2AC8, EHD1, IZUMO4, CTNND2, ATXN7L3B, LRRC49, SMCO4, SNX33, ANXA5,
ACP7, SLC19A2, CACNB3, TNFRSF11A, ORC6, DEPTOR, MRPL40, RPS17, ISOC1, AKT1, MED13, PCDHB5, PPIL1, TMEM150A, LINC01600, PNPLA4, TMEM140, DAZAP2, DKKL1, POLR3B, RAD51L3-RFFL, MTHFS, ZNF280A, SCO2, NEDD4,
AQP6, MIR3684, DTX3, FBXO11, PIGW, P2RY2, DOCK8, OR3A4P, H2AZ1, TPI1, SPIN1, KANK1, RABGGTA, HDDC3, AFP, RNF216P1, TTC9B, STEAP2, ZSCAN32, CEMP1, IVNS1ABP, SMPX, VPS37D, CCDC107, TSSK3,
HIPK2, NEURL3, SMUG1, CKB, KBTBD3, TMEM200B, PCDH15, PAGR1, ZNF700, CTCF, ASB8, RAD21L1, MRM1, ATP5PO, PIGV, SPEF1, ATG16L2, TRIB3, SNORD50A, SLC39A8, PAG1, ZNF839, RNU5D-1, PRMT2, PKN1,
PCDHB17P, ODC1, NPPB, ZC3H12C, HIGD1C, FUBP1, TUFM, PDCD11, SH3GLB1, HADHB, RTN3, SFT2D3, CCNT1, COPE, MRPS2, EMP2, TTC31, LYN, ZNF778, CPED1, HYOU1, C16orf86, CD58, ADNP, WFDC2,
REPS1, DIP2B, ALK, CPE, POP1, KRT15, SPAG8, GPN3, NSG2, CRELD1, SLC25A44, COLQ, BAK1, ZAR1L, OR2C3, LOC100130093, RPS6KA1, KIF14, TSC22D3, PRKD1, MIR4649, DLX3, MIR4757, EXTL3, MIPOL1,
ATP6V0A1, SNRPG, CREG2, PCDHGA4, DNAI4, MNAT1, KL, ZNF503-AS1, ZNF622, OR2A14, MIR3687-1, GULP1, MIR4514, CORT, LOC100288181, MYO7A, COX14, ICAM1, GPSM2, RPL36A-HNRNPH2, GORASP2, TFDP1, MED20, HFE, MIR4324,
KIFC2, SCARNA2, PHAX, STEAP1, METTL2B, GNPDA1, BATF3, CRCP, NCOA4, ZDHHC7, TMSB15B, RUNDC3B, TP53, ZNF446, FZD5, LYST, RPL41, PSMD13, MIR4515, GNAT1, GPR137C, ACAD10, BCL2L2-PABPN1, OGFOD3, C2CD5,
SCML2, TRAM1, SDHAF1, GAB4, LOC100505666, RASAL1, PHF19, MIR4536-1, COPS4, MYL6, SLC25A38, LOC100288069, CARM1, COL8A2, AMZ1, MYOF, PXT1, CDKN2B, TIGD3, TYSND1, ADGRE2, IGFBP4, ATP7A, RIGI, LOC100129520,
LY6E-DT, VKORC1, SLC33A1, LOC100507600, LTBP2, NME4, RASSF3, FRG1BP, MYO9A, PARP3, ELF5, LILRA5, TMEM131L, PRSS50, PCDHGA6, GUCD1, FADS6, MIR4488, PRPF38B, ETNPPL, POLR2J3, EID2, BOLA3-DT, SRXN1, SNORA10,
CCNF, CHCHD4, PPP1CB, LMX1B, TEX19, NECTIN2, ZC3H7B, FAM53B, SECISBP2L, DGKE, ADORA1, MIR4472-2, PEX11B, RPL10, FOXA2, ARL6, INCENP, P2RY11, SYT17, ZZZ3, PSMC6, ICA1, PCNT, LETM2, SMIM45,
AGAP3, INKA2, CDK2AP1, KIAA1549L, NUDT15, HSD11B2, SH3PXD2B, MIR129-1, PLOD3, SLC9A7, LXN, ACADVL, BMPR2, AP1AR, AARS2, CLIC6, BBS12, POLR2J4, FANCF, ERCC5, FXR1, GDF1, BRCA1, MFGE8, USP48,
XIAP, ABCA17P, KIF5B, ATP6V1F, BCL2L11, PRIM2, PRSS30P, EEIG2, COL26A1, TRAM2, CSK, METTL2A, ZNHIT6, NOC3L, MIDN, SPAG17, USP4, NMU, FAM225A, AAAS, CXCL1, DNAJC11, RALYL, RPN2, RELT,
AIPL1, HS3ST1, DNMBP, RAB2B, NPHS1, PCDHB2, MTMR3, MGC16025, GOLT1A, CAMK2B, EIF4EBP3, POMP, CCN3, HAS2, PDLIM1, NCOR1, GAA, EGLN2, MKNK2, MACROH2A2, RPL5, EOGT, SIGLECL1, SGCZ, USP22

Gene set: CTCF_MCF-7_hg19_9
